Organism: Mus musculus
Source: Mouse Genome Informatics, Mammalian Phenotype annotations of single-gene genotypes
Further genes annotated only to more specific terms: 2440

Genes whose perturbation gives this phenotype (525):
- 1700025G04Rik: 1700025G04Rik<em1(IMPC)Mbp>/1700025G04Rik<em1(IMPC)Mbp>
- 1700034E13Rik: 1700034E13Rik<em1(IMPC)Mbp>/1700034E13Rik<em1(IMPC)Mbp>
- 2700054A10Rik: 2700054A10Rik<em2(IMPC)Mbp>/2700054A10Rik<em2(IMPC)Mbp>
- 2900026A02Rik: 2900026A02Rik<tm1a(EUCOMM)Hmgu>/2900026A02Rik<tm1a(EUCOMM)Hmgu>
- 4833420G17Rik: 4833420G17Rik<em1(IMPC)Mbp>/4833420G17Rik<em1(IMPC)Mbp>
- Aadac: Aadac<em1(IMPC)Mbp>/Aadac<em1(IMPC)Mbp>
- Aasdh: Aasdh<em1(IMPC)Tcp>/Aasdh<em1(IMPC)Tcp>
- Abhd11: Abhd11<em1(IMPC)Mbp>/Abhd11<em1(IMPC)Mbp>
- Abhd13: Abhd13<em1(IMPC)Mbp>/Abhd13<em1(IMPC)Mbp>
- Abhd17c: Abhd17c<em1(IMPC)Mbp>/Abhd17c<em1(IMPC)Mbp>
- Abl1: Abl1<tm1Mlg>/Abl1<tm1Mlg> PMID:8700526
- Acot3: Acot3<em1(IMPC)Mbp>/Acot3<em1(IMPC)Mbp>
- Adam17: Adam17<tm1Imx>/Adam17<tm1Imx> PMID:9812885; Adam17<tm1Imx>/Adam17<woe> PMID:20194968
- Adam7: Adam7<em1(IMPC)Ccpcz>/Adam7<em1(IMPC)Ccpcz>
- Adamts1: Adamts1<em1(IMPC)Mbp>/Adamts1<+>
- Adamts6: Adamts6<em1(IMPC)Mbp>/Adamts6<+>
- Adamts9: Adamts9<tm1.2Apte>/Adamts9<+> PMID:24753090; Adamts9<tm1b(KOMP)Wtsi>/Adamts9<+>
- Adamtsl4: Adamtsl4<tvrm267>/Adamtsl4<tvrm267> PMID:26405179
- Adgb: Adgb<em1(IMPC)Mbp>/Adgb<+>
- Adgrl4: Adgrl4<em1(IMPC)Mbp>/Adgrl4<em1(IMPC)Mbp>
- Adrb2: Adrb2<em1(IMPC)Mbp>/Adrb2<em1(IMPC)Mbp>
- Aire: Aire<tm1.1(NCOM)Mfgc>/Aire<tm1.1(NCOM)Mfgc>
- Akap13: Akap13<em1(IMPC)Mbp>/Akap13<em1(IMPC)Mbp>
- Alk: Alk<tm2.1Ics>/Alk<+> PMID:24811761
- Alkbh1: Alkbh1<tm1Klng>/Alkbh1<tm1Klng> PMID:21072209
- Alkbh6: Alkbh6<tm1b(EUCOMM)Hmgu>/Alkbh6<tm1b(EUCOMM)Hmgu>
- Ambn: Ambn<em1(IMPC)Mbp>/Ambn<em1(IMPC)Mbp>
- Amotl2: Amotl2<em1(IMPC)Mbp>/Amotl2<em1(IMPC)Mbp>
- Ap1s2: Ap1s2<em1(IMPC)Mbp>/Ap1s2<em1(IMPC)Mbp>
- Apbb2 (amyloid beta precursor protein binding family B member 2): Apbb2<tm1.1(KOMP)Vlcg>/Apbb2<+>
- Aplnr: Aplnr<tm1.1(KOMP)Vlcg>/Aplnr<tm1.1(KOMP)Vlcg>
- Arhgap35: Arhgap35<tm2Jset>/Arhgap35<tm2Jset>
- Arl16: Arl16<em1(IMPC)Ccpcz>/Arl16<em1(IMPC)Ccpcz>
- Arsa (arylsulfatase A): Arsa<tm1Gie>/Arsa<tm1Gie> PMID:21965315
- Asb7: Asb7<em1(IMPC)Ccpcz>/Asb7<em1(IMPC)Ccpcz>
- Asphd1: Asphd1<em1(IMPC)Ccpcz>/Asphd1<em1(IMPC)Ccpcz>
- Atg9b: Atg9b<tm1b(KOMP)Mbp>/Atg9b<tm1b(KOMP)Mbp>
- Atmin (ATM interactor): Atmin<gpg6>/Atmin<gpg6> PMID:19235720
- Atp11a: Atp11a<tm1a(KOMP)Wtsi>/Atp11a<tm1a(KOMP)Wtsi>
- Atp8b1: Atp8b1<em1(IMPC)Tcp>/Atp8b1<em1(IMPC)Tcp>
- Atrn: Atrn<tm1.1(KOMP)Vlcg>/Atrn<tm1.1(KOMP)Vlcg>
- Atxn7l2: Atxn7l2<em1(IMPC)Mbp>/Atxn7l2<em1(IMPC)Mbp>
- Awat2 (acyl-CoA wax alcohol acyltransferase 2): Awat2<em1(IMPC)Mbp>/Awat2<em1(IMPC)Mbp>; Awat2<em1(IMPC)Mbp>/Y
- Axin2: Axin2<tm1Wbm>/Axin2<tm1Wbm> PMID:15790973
- b2b2153.1Clo: b2b2153.1Clo/b2b2153.1Clo
- b2b2153.2Clo: b2b2153.2Clo/b2b2153.2Clo
- b2b2153Clo: b2b2153Clo/b2b2153Clo
- B3galt6: B3galt6<em2(IMPC)Tcp>/B3galt6<+>
- Babam1: Babam1<em1(IMPC)Ccpcz>/Babam1<em1(IMPC)Ccpcz>
- Bag5 (BCL2-associated athanogene 5): Bag5<em1(IMPC)Mbp>/Bag5<em1(IMPC)Mbp>
- Barx2 (BarH-like homeobox 2): Barx2<tm1b(EUCOMM)Hmgu>/Barx2<tm1b(EUCOMM)Hmgu>
- Bbs1: Bbs1<em1(IMPC)Mbp>/Bbs1<+>
- Bcar3: Bcar3<em1(IMPC)Mbp>/Bcar3<em1(IMPC)Mbp>
- Bex3: Bex3<em1(IMPC)Mbp>/Bex3<em1(IMPC)Mbp>
- Bfsp1: Bfsp1<tm1b(EUCOMM)Wtsi>/Bfsp1<tm1b(EUCOMM)Wtsi>
- Bld: Bld/Bld<+> PMID:5656921
- Bloc1s4: Bloc1s4<em1(IMPC)Mbp>/Bloc1s4<em1(IMPC)Mbp>
- Bloc1s6 (biogenesis of lysosomal organelles complex-1, subunit 6, pallidin): Bloc1s6<em1(IMPC)Mbp>/Bloc1s6<em1(IMPC)Mbp>
- Bmp4: Bmp4<tm3Blh>/Bmp4<tm3Blh> PMID:11857779; Bmp4<tm3.1Blh>/Bmp4<tm3.1Blh> PMID:11857779; Bmp4<tm1Blh>/Bmp4<tm3.1Blh> PMID:11857779; 2 more
- Btbd7: Btbd7<em1(IMPC)Ccpcz>/Btbd7<em1(IMPC)Ccpcz>
- Btf3: Btf3<em1(IMPC)Tcp>/Btf3<+>
- C1qtnf12: C1qtnf12<em1(IMPC)Mbp>/C1qtnf12<em1(IMPC)Mbp>
- Cacna1f: Cacna1f<tm1.1(KOMP)Vlcg>/Y; Cacna1f<tm1.1(KOMP)Vlcg>/Cacna1f<tm1.1(KOMP)Vlcg>
- Camk1d: Camk1d<em1(IMPC)Mbp>/Camk1d<em1(IMPC)Mbp>
- Casp3: Casp3<tm1Flv>/Casp3<tm1Flv> PMID:8934524
- Catsper3: Catsper3<em2(IMPC)Mbp>/Catsper3<em2(IMPC)Mbp>
- Cav2: Cav2<em1(IMPC)Kmpc>/Cav2<em1(IMPC)Kmpc>
- Ccbe1 (collagen and calcium binding EGF domains 1): Ccbe1<em1(IMPC)Mbp>/Ccbe1<+>
- Ccdc186: Ccdc186<em1(IMPC)Mbp>/Ccdc186<+>
- Ccdc198: Ccdc198<em1(IMPC)Ccpcz>/Ccdc198<em1(IMPC)Ccpcz>
- Ccl28: Ccl28<em1(IMPC)Ccpcz>/Ccl28<em1(IMPC)Ccpcz>
- Ccr8: Ccr8<em1(IMPC)Mbp>/Ccr8<em1(IMPC)Mbp>
- Cdc50b: Tmem30b<tm1b(EUCOMM)Wtsi>/Tmem30b<tm1b(EUCOMM)Wtsi>
- Cdcp3: Cdcp3<em1(IMPC)Mbp>/Cdcp3<em1(IMPC)Mbp>
- Cdk6: Cdk6<tm1b(EUCOMM)Wtsi>/Cdk6<tm1b(EUCOMM)Wtsi>
- Cdkn2a: Cdkn2a<tm1Sxs>/Cdkn2a<tm1Sxs> PMID:19465598
- Cds1: Cds1<em1(IMPC)Mbp>/Cds1<em1(IMPC)Mbp>
- Cfap91 (cilia and flagella associated protein 91): Cfap91<em1(IMPC)Mbp>/Cfap91<em1(IMPC)Mbp>
- Cgnl1 (cingulin-like 1): Cgnl1<em1(IMPC)Mbp>/Cgnl1<em1(IMPC)Mbp>
- Chd1: Chd1<tm1b(KOMP)Wtsi>/Chd1<+>
- Chd2: Chd2<Gt(RRBO46)Byg>/Chd2<Gt(RRBO46)Byg> PMID:18386809
- Chd7: Chd7<Coa1>/Chd7<+> PMID:22658483
- Chst2: Chst2<em1(IMPC)Mbp>/Chst2<em1(IMPC)Mbp>
- Chst8: Chst8<tm1b(KOMP)Mbp>/Chst8<tm1b(KOMP)Mbp>
- Chsy1: Chsy1<em1(IMPC)Mbp>/Chsy1<em1(IMPC)Mbp>
- Chsy3: Chsy3<em2(IMPC)Mbp>/Chsy3<em2(IMPC)Mbp>
- Chtop: Chtop<tm1a(EUCOMM)Wtsi>/Chtop<tm1a(EUCOMM)Wtsi>
- Chuk: Chuk<em1(IMPC)Ccpcz>/Chuk<+>
- Churc1: Churc1<tm1b(EUCOMM)Wtsi>/Churc1<tm1b(EUCOMM)Wtsi>
- Cib4 (calcium and integrin binding family member 4): Cib4<em1(IMPC)Mbp>/Cib4<em1(IMPC)Mbp>
- cl: cl/cl
- Clcn1: Clcn1<em1(IMPC)Mbp>/Clcn1<em1(IMPC)Mbp>
- Clcn3: Clcn3<tm1Tjj>/Clcn3<tm1Tjj> PMID:11182090
- Clcn6: Clcn6<em1(IMPC)Mbp>/Clcn6<em1(IMPC)Mbp>
- Cle: Cle/Cle PMID:1511869; Cle/Cle<+> PMID:1511869
- Cm: Cm/+ PMID:10196361
- Cndp2: Cndp2<em1(IMPC)Mbp>/Cndp2<em1(IMPC)Mbp>
- Cnpy2: Cnpy2<em1(IMPC)Wtsi>/Cnpy2<+>
- Cnpy4 (canopy FGF signaling regulator 4): Cnpy4<em1(IMPC)Ccpcz>/Cnpy4<em1(IMPC)Ccpcz>
- Col4a1: Col4a1<deltaex40>/Col4a1<+> PMID:15905400
- Col8a2 (collagen, type VIII, alpha 2): Col8a2<Aca23>/Col8a2<+> PMID:19578028; Col8a2<Aca23>/Col8a2<Aca23> PMID:19578028
- Colgalt1: Colgalt1<fosse>/Colgalt1<fosse> PMID:29208648
- Cops7a: Cops7a<tm1b(KOMP)Mbp>/Cops7a<tm1b(KOMP)Mbp>
- Cplane1 (ciliogenesis and planar polarity effector 1): Cplane1<em1(IMPC)Tcp>/Cplane1<em1(IMPC)Tcp>
- Crbn: Crbn<tm1b(KOMP)Wtsi>/Crbn<tm1b(KOMP)Wtsi>
- Crim1: Crim1<em1(IMPC)Wtsi>/Crim1<em1(IMPC)Wtsi>
- Crybg1: Crybg1<tm1b(KOMP)Wtsi>/Crybg1<+>
- Crygc: Crygc<M1Sbao>/Crygc<M1Sbao> PMID:20686773
- Csgalnact1: Csgalnact1<tm1.1Migar>/Csgalnact1<tm1.1Migar> PMID:30459452
- Ctnnb1: Ctnnb1<tm1(Nfkbia)Rsu>/Ctnnb1<+> PMID:11585809; Ctnnb1<Bfc>/Ctnnb1<+> PMID:21228006
- Ctsh: Ctsh<tm1Thre>/Ctsh<tm1Thre> PMID:23830514
- Cuta: Cuta<em1(IMPC)Mbp>/Cuta<em1(IMPC)Mbp>
- Cxcl1: Cxcl1<em1(IMPC)Mbp>/Cxcl1<em1(IMPC)Mbp>
- Cyp4v3: Cyp4v3<em1(IMPC)Mbp>/Cyp4v3<em1(IMPC)Mbp>
- Dach2: Dach2<em1(IMPC)Ccpcz>/Dach2<em1(IMPC)Ccpcz>
- Dbf: Dbf/Dbf<+> PMID:9062079
- Dcaf15: Dcaf15<tm1a(EUCOMM)Hmgu>/Dcaf15<tm1a(EUCOMM)Hmgu>
- Dctn5: Dctn5<b2b315Clo>/Dctn5<b2b315Clo>
- Degs1: Degs1<em1(IMPC)Mbp>/Degs1<+>
- Dhx8 (DEAH-box helicase 8): Dhx8<em1(IMPC)Mbp>/Dhx8<+>
- Dilp3: Dilp3/Dilp3<+> PMID:11929848
- Dilp4 (dilated pupils 4): Dilp4/Dilp4<+> PMID:11929848
- Dlgap1: Dlgap1<em1(IMPC)Tcp>/Dlgap1<em1(IMPC)Tcp>
- Dnase1l2: Dnase1l2<tm1.1(KOMP)Wtsi>/Dnase1l2<tm1.1(KOMP)Wtsi>
- Dnase1l3: Dnase1l3<em1(IMPC)Mbp>/Dnase1l3<em1(IMPC)Mbp>
- Dock11 (dedicator of cytokinesis 11): Dock11<tm2b(KOMP)Wtsi>/Y
- Dph1: Dph1<tm2Bhr>/Dph1<tm2Bhr> PMID:14744934
- Dync2h1: Dync2h1<b2b414Clo>/Dync2h1<b2b414Clo>
- Dzip1l: Dzip1l<warpy>/Dzip1l<warpy> PMID:28530676
- Eda: Eda<Ta-6J>/Y PMID:15972955; Eda<Ta>/Y PMID:13103353
- Edc3: Edc3<em1(IMPC)Tcp>/Edc3<+>
- Eef1d: Eef1d<em1(IMPC)Mbp>/Eef1d<+>
- Efemp1: Efemp1<tm1Eap>/Efemp1<tm1Eap> PMID:17666404; Efemp1<tm1Eap>/Efemp1<+> PMID:17666404; Efemp1<tm2Lmar>/Efemp1<tm2Lmar> PMID:17872905
- Egfr: Egfr<wa2>/Egfr<wa2>; Egfr<Wa5>/Egfr<+> PMID:11929848; Egfr<wa2>/Egfr<Wa5> PMID:15366372
- Egr1: Egr1<tm1Jmi>/Egr1<tm1Jmi> PMID:17197510
- Eloa (elongin A): Eloa<em1(IMPC)Mbp>/Eloa<+>
- Elovl4: Elovl4<tm1Rayy>/Elovl4<+> PMID:17003453
- Eml2: Eml2<tm1b(EUCOMM)Wtsi>/Eml2<tm1b(EUCOMM)Wtsi>
- Entpd1: Entpd1<tm1a(EUCOMM)Wtsi>/Entpd1<tm1a(EUCOMM)Wtsi>
- Ephb1: Ephb1<tm1Cmn>/Ephb1<tm2Cmn> PMID:12971893
- Ephb2: Ephb2<tm1Paw>/Ephb2<tm1Paw> PMID:12971893
- Erich3 (glutamate rich 3): Erich3<em1(IMPC)Mbp>/Erich3<em1(IMPC)Mbp>
- Erlin1 (ER lipid raft associated 1): Erlin1<em1(IMPC)Tcp>/Erlin1<em1(IMPC)Tcp>
- Ext1: Ext1<Gt(LST064)Byg>/Ext1<Gt(LST064)Byg> PMID:11431694
- Extl3: Extl3<em1(IMPC)Mbp>/Extl3<+>
- ey2: ey2/ey2<+> PMID:13469955
- Fa2h: Fa2h<em1(IMPC)Mbp>/Fa2h<em1(IMPC)Mbp>
- Fam221a: Fam221a<em1(IMPC)Ccpcz>/Fam221a<em1(IMPC)Ccpcz>
- Fam229b: Fam229b<em1(IMPC)Mbp>/Fam229b<em1(IMPC)Mbp>
- Fam32a: Fam32a<em1(IMPC)Mbp>/Fam32a<+>
- Fam53a: Fam53a<em1(IMPC)Ccpcz>/Fam53a<em1(IMPC)Ccpcz>
- Fbn2: Fbn2<timon>/Fbn2<timon> PMID:29208648; Fbn2<em1(IMPC)Rbrc>/Fbn2<em1(IMPC)Rbrc>
- Fbxo5 (F-box protein 5): Fbxo5<em1(IMPC)Mbp>/Fbxo5<+>
- Fcgbp: Fcgbp<tm1b(EUCOMM)Wtsi>/Fcgbp<tm1b(EUCOMM)Wtsi>
- Fer: Fer<em1(IMPC)Tcp>/Fer<em1(IMPC)Tcp>
- Ffar3: Ffar3<em1(IMPC)Mbp>/Ffar3<em1(IMPC)Mbp>
- Fhip1b: Fhip1b<em1(IMPC)Tcp>/Fhip1b<em1(IMPC)Tcp>
- Fkbp11: Fkbp11<em1(IMPC)Mbp>/Fkbp11<em1(IMPC)Mbp>
- Flna: Flna<Dilp2>/Flna<+> PMID:11929848
- Flt3 (FMS-like tyrosine kinase 3): Flt3<em1(IMPC)Ccpcz>/Flt3<em1(IMPC)Ccpcz>
- Fmo3: Fmo3<em1(IMPC)Mbp>/Fmo3<em1(IMPC)Mbp>
- Fndc3b: Fndc3b<tm1.1(KOMP)Vlcg>/Fndc3b<+>
- Foxc1: Foxc1<hith>/Foxc1<hith> PMID:17715063; Foxc1<tm1.1Tsku>/Foxc1<tm1.1Tsku> PMID:22522965
- Foxc2: Foxc2<tm1Miu>/Foxc2<+> PMID:12719382
- Foxd4: Foxd4<em1(IMPC)Mbp>/Foxd4<em1(IMPC)Mbp>
- Foxe3: Foxe3<em1(IMPC)Mbp>/Foxe3<em1(IMPC)Mbp>
- Foxf2 (forkhead box F2): Foxf2<W174R>/Foxf2<+> PMID:22022403
- Foxg1: Foxg1<tm1M>/Foxg1<tm1M> PMID:7605629
- Foxj3: Foxj3<tm1b(EUCOMM)Wtsi>/Foxj3<+>
- Foxl2: Foxl2<tm1Gpil>/Foxl2<tm1Gpil> PMID:15056605
- Fras1: Fras1<b2b3323Clo>/Fras1<b2b3323Clo>; Fras1<rdf>/Fras1<rdf> PMID:26813283
- Frem1: Frem1<bfd>/Frem1<bfd> PMID:15345741; Frem1<eyes2>/Frem1<eyes2> PMID:23221805
- Frem2: Frem2<em1Hali>/Frem2<em2Hali> PMID:30802441
- Fsd2: Fsd2<em1(IMPC)Mbp>/Fsd2<em1(IMPC)Mbp>
- Fth1: Fth1<tm1.1(KOMP)Vlcg>/Fth1<+>
- Fuz: Fuz<Gt(OSTGST001398)Lex>/Fuz<Gt(OSTGST001398)Lex> PMID:19767740
- Gapvd1: Gapvd1<em1(IMPC)Mbp>/Gapvd1<+>
- Gars1: Gars1<em1(IMPC)Tcp>/Gars1<+>
- Gas1: Gas1<tm1Fan>/Gas1<tm1Fan> PMID:11456441
- Gas6: Gas6<tm1.1(KOMP)Vlcg>/Gas6<tm1.1(KOMP)Vlcg>
- Gimap7: Gimap7<em1(IMPC)Tcp>/Gimap7<em1(IMPC)Tcp>
- Gja8: Gja8<tm1Paul>/Gja8<tm1Paul> PMID:9813099
- Gli3: Gli3<tm1.2Zllr>/Gli3<Xt-J> PMID:22465667
- Gna15: Gna15<em1(IMPC)Mbp>/Gna15<em1(IMPC)Mbp>
- Gp2: Gp2<em1(IMPC)Mbp>/Gp2<em1(IMPC)Mbp>
- Gpatch3: Gpatch3<em1(IMPC)Mbp>/Gpatch3<em1(IMPC)Mbp>
- Gpc1: Gpc1<em1(IMPC)Mbp>/Gpc1<em1(IMPC)Mbp>
- gpg1: gpg1/gpg1 PMID:19235720
- gpg2: gpg2/gpg2 PMID:19235720
- gpg3: gpg3/gpg3 PMID:19235720
- gpg4: gpg4/gpg4 PMID:19235720
- gpg5: gpg5/gpg5 PMID:19235720
- Gpx7: Gpx7<tm1.1(KOMP)Vlcg>/Gpx7<tm1.1(KOMP)Vlcg>
- Grhl3: Grhl3<tm1a(EUCOMM)Wtsi>/Grhl3<+>
- Grik4: Grik4<em1(IMPC)Mbp>/Grik4<em1(IMPC)Mbp>
- Grik5: Grik5<em1(IMPC)Mbp>/Grik5<em1(IMPC)Mbp>
- Grip1: Grip1<eb>/Grip1<eb> PMID:10974668
- Grm6: Grm6<tm1b(EUCOMM)Wtsi>/Grm6<tm1b(EUCOMM)Wtsi>
- Gsg1l: Gsg1l<em1(IMPC)Mbp>/Gsg1l<em1(IMPC)Mbp>
- Gulo: Gulo<em1(IMPC)Ccpcz>/Gulo<em1(IMPC)Ccpcz>
- Gzf1: Gzf1<em1(IMPC)Tcp>/Gzf1<em1(IMPC)Tcp>
- H2bc4 (H2B clustered histone 4): H2bc4<em1(IMPC)Tcp>/H2bc4<em1(IMPC)Tcp>
- Hacd3: Hacd3<em1(IMPC)Mbp>/Hacd3<em1(IMPC)Mbp>
- Hacl1: Hacl1<tm1b(KOMP)Wtsi>/Hacl1<tm1b(KOMP)Wtsi>
- Hcls1: Hcls1<em1(IMPC)Ccpcz>/Hcls1<em1(IMPC)Ccpcz>
- Hdgfl3: Hdgfl3<em1(IMPC)Tcp>/Hdgfl3<em1(IMPC)Tcp>
- Hectd1: Hectd1<opm>/Hectd1<opm> PMID:17442300; Hectd1<Gt(XC266)Byg>/Hectd1<Gt(XC266)Byg> PMID:17442300
- Helq: Helq<em1(IMPC)Mbp>/Helq<em1(IMPC)Mbp>
- Hesx1: Hesx1<tm1Icar>/Hesx1<tm1Icar> PMID:9620767; Hesx1<tm1Icar>/Hesx1<+> PMID:9620767; Hesx1<tm2Jpmb>/Hesx1<tm2Jpmb> PMID:19093031
- Hif1an: Hif1an<em1(IMPC)Mbp>/Hif1an<em1(IMPC)Mbp>
- Hook2: Hook2<em1(IMPC)Tcp>/Hook2<em1(IMPC)Tcp>
- Hps6: Hps6<em1(IMPC)Tcp>/Hps6<em1(IMPC)Tcp>
- Hs3st3b1: Hs3st3b1<em2(IMPC)Mbp>/Hs3st3b1<em2(IMPC)Mbp>
- Hs3st5: Hs3st5<em1(IMPC)Mbp>/Hs3st5<em1(IMPC)Mbp>
- Hs6st1: Hs6st1<tm1Kkm>/Hs6st1<tm1Kkm> PMID:17405882
- Hsd17b4 (hydroxysteroid (17-beta) dehydrogenase 4): Hsd17b4<em1(IMPC)Tcp>/Hsd17b4<em1(IMPC)Tcp>
- Iars2: Iars2<em1(IMPC)Tcp>/Iars2<+>
- Ica1: Ica1<tm1b(EUCOMM)Wtsi>/Ica1<tm1b(EUCOMM)Wtsi>
- Ica1l: Ica1l<tm1b(EUCOMM)Hmgu>/Ica1l<tm1b(EUCOMM)Hmgu>
- Id3: Id3<tm1Zhu>/Id3<tm1Zhu> PMID:15485632; Id3<em1(IMPC)Mbp>/Id3<em1(IMPC)Mbp>
- Idua: Idua<tm1Clk>/Idua<tm1Clk> PMID:9660052
- Ifi208: Ifi208<em1(IMPC)Mbp>/Ifi208<em1(IMPC)Mbp>
- Ifngr1: Ifngr1<em1(IMPC)Mbp>/Ifngr1<em1(IMPC)Mbp>
- Ift122 (intraflagellar transport 122): Ift122<sopb>/Ift122<sopb> PMID:21209331
- Iglon5: Iglon5<em1(IMPC)Mbp>/Iglon5<em1(IMPC)Mbp>
- Il17rc: Il17rc<em1(IMPC)Mbp>/Il17rc<em1(IMPC)Mbp>
- Il1rl2: Il1rl2<em1(IMPC)Mbp>/Il1rl2<em1(IMPC)Mbp>
- Il20rb: Il20rb<em2(IMPC)Mbp>/Il20rb<em2(IMPC)Mbp>
- Il21r: Il21r<em1(IMPC)Mbp>/Il21r<em1(IMPC)Mbp>
- Il25: Il25<em1(IMPC)Mbp>/Il25<em1(IMPC)Mbp>
- Il9r: Il9r<em1(IMPC)Mbp>/Il9r<em1(IMPC)Mbp>
- Impg2: Impg2<em1(IMPC)Mbp>/Impg2<em1(IMPC)Mbp>
- Inhbb: Inhbb<tm1Jae>/Inhbb<tm1Jae> PMID:8125256; Inhbb<tm1b(EUCOMM)Hmgu>/Inhbb<tm1b(EUCOMM)Hmgu>
- Inpp5e (inositol polyphosphate-5-phosphatase E): Inpp5e<tm1.1(KOMP)Vlcg>/Inpp5e<tm1.1(KOMP)Vlcg>
- Ints15: Ints15<em1Takas>/Ints15<em1Takas> PMID:36851842; Ints15<em1Takas>/Ints15<+> PMID:36851842; Ints15<em2Takas>/Ints15<+> PMID:36851842
- Ipo7: Ipo7<em1(IMPC)Mbp>/Ipo7<+>
- Irgc: Irgc<em1(IMPC)Tcp>/Irgc<em1(IMPC)Tcp>
- Irgm1: Irgm1<em1(IMPC)Wtsi>/Irgm1<em1(IMPC)Wtsi>
- Irx6: Irx6<tm1b(KOMP)Mbp>/Irx6<tm1b(KOMP)Mbp>
- Itgb5: Itgb5<tm1a(EUCOMM)Wtsi>/Itgb5<tm1a(EUCOMM)Wtsi>
- Itgb6: Itgb6<em1(IMPC)Ccpcz>/Itgb6<em1(IMPC)Ccpcz>
- Jag1: Jag1<tm1Grid>/Jag1<+> PMID:10196361
- Jun (Jun proto-oncogene, AP-1 transcription factor subunit): Jun<em1(IMPC)Mbp>/Jun<+>
- Kat14: Kat14<tm1a(KOMP)Wtsi>/Kat14<tm1a(KOMP)Wtsi>
- Kat5: Kat5<tm1.1(KOMP)Vlcg>/Kat5<+>
- Kbtbd12: Kbtbd12<em1(IMPC)Mbp>/Kbtbd12<em1(IMPC)Mbp>
- Kcnab2: Kcnab2<em1(IMPC)Mbp>/Kcnab2<em1(IMPC)Mbp>
- Kcne3: Kcne3<tm1.1(KOMP)Vlcg>/Kcne3<tm1.1(KOMP)Vlcg>
- Kcnh8: Kcnh8<em1(IMPC)Mbp>/Kcnh8<em1(IMPC)Mbp>
- Kcnt1: Kcnt1<em1(IMPC)Mbp>/Kcnt1<em1(IMPC)Mbp>
- Kctd3 (potassium channel tetramerisation domain containing 3): Kctd3<em1(IMPC)Tcp>/Kctd3<+>
- Kif16b (kinesin family member 16B): Kif16b<em1(IMPC)Ccpcz>/Kif16b<em1(IMPC)Ccpcz>
- Kif21a: Kif21a<tm1.1Ece>/Kif21a<+> PMID:24656932; Kif21a<tm1.1Ece>/Kif21a<tm1.1Ece> PMID:24656932
- Klk13: Klk13<em1(IMPC)Ccpcz>/Klk13<em1(IMPC)Ccpcz>
- Kpna2: Kpna2<em1(IMPC)Mbp>/Kpna2<+>
- Krit1 (KRIT1, ankyrin repeat containing): Krit1<tm1.1(KOMP)Vlcg>/Krit1<+>
- Krt72: Krt72<em1(IMPC)Ccpcz>/Krt72<em1(IMPC)Ccpcz>
- L2hgdh: L2hgdh<em1(IMPC)Tcp>/L2hgdh<em1(IMPC)Tcp>
- Laptm4b: Laptm4b<tm1e.1(KOMP)Wtsi>/Laptm4b<tm1e.1(KOMP)Wtsi>
- Larp6: Larp6<em1(IMPC)Tcp>/Larp6<em1(IMPC)Tcp>
- Lcl: Lcl/Lcl PMID:11929848
- Ldaf1: Ldaf1<em1(IMPC)Kmpc>/Ldaf1<em1(IMPC)Kmpc>
- lg: lg<St>/lg<St>
- Lgr6: Lgr6<em1(IMPC)Ccpcz>/Lgr6<em1(IMPC)Ccpcz>
- Lhfpl6: Lhfpl6<em1(IMPC)Mbp>/Lhfpl6<em1(IMPC)Mbp>
- Lmod3: Lmod3<em1(IMPC)Mbp>/Lmod3<em1(IMPC)Mbp>; Lmod3<em1(IMPC)Mbp>/Lmod3<+>
- Lmx1b: Lmx1b<Icst>/Lmx1b<+> PMID:11929848
- Lrch2: Lrch2<em1(IMPC)Mbp>/Lrch2<em1(IMPC)Mbp>
- Lrfn5: Lrfn5<em1(IMPC)Tcp>/Lrfn5<em1(IMPC)Tcp>
- Lrp2: Lrp2<27SH>/Lrp2<27SH> PMID:22555591
- Lrrc8a: Lrrc8a<tm1.1(KOMP)Vlcg>/Lrrc8a<+>
- Lrrc8c: Lrrc8c<em1(IMPC)Mbp>/Lrrc8c<em1(IMPC)Mbp>
- Lrrtm1: Lrrtm1<em1(IMPC)Mbp>/Lrrtm1<em1(IMPC)Mbp>
- Lrrtm2: Lrrtm2<em1(IMPC)Mbp>/Lrrtm2<em1(IMPC)Mbp>
- Ltbp3: Ltbp3<blfc>/Ltbp3<blfc>
- Luc7l: Luc7l<em1(IMPC)Mbp>/Luc7l<em1(IMPC)Mbp>
- Ly6l: Ly6l<em1(IMPC)Tcp>/Ly6l<+>
- Mab21l1: Mab21l1<em1Drf>/Mab21l1<em1Drf> PMID:36413568
- Mab21l2: Mab21l2<em1(IMPC)Mbp>/Mab21l2<+>
- Malrd1: Malrd1<em1(IMPC)Mbp>/Malrd1<em1(IMPC)Mbp>
- Man2b1: Man2b1<tm1Psa>/Man2b1<tm1Psa> PMID:10400983
- Map1b: Map1b<tm1Prop>/Map1b<tm1Prop> PMID:11121433; Map1b<tm1Prop>/Map1b<tm1Prop> PMID:24656932; Map1b<tm1Rak>/Map1b<+> PMID:8577753
- Map3k1: Map3k1<goya>/Map3k1<goya> PMID:26542706
- Mapk6: Mapk6<em1(IMPC)Mbp>/Mapk6<+>
- Mark4: Mark4<em1(IMPC)Mbp>/Mark4<em1(IMPC)Mbp>
- Mcl1: Mcl1<em1(IMPC)Mbp>/Mcl1<+>
- Mcts1: Mcts1<em1(IMPC)Mbp>/Mcts1<em1(IMPC)Mbp>
- Med1: Med1<tm3b(EUCOMM)Wtsi>/Med1<+>; Med1<tm3b(EUCOMM)Wtsi>/Med1<tm3b(EUCOMM)Wtsi>
- Meis3: Meis3<tm1b(EUCOMM)Hmgu>/Meis3<tm1b(EUCOMM)Hmgu>
- Mfng: Mfng<em1(IMPC)Ccpcz>/Mfng<em1(IMPC)Ccpcz>
- Mfsd1: Mfsd1<em1(IMPC)Tcp>/Mfsd1<em1(IMPC)Tcp>
- MGI:3641657: Gm10800<em1(IMPC)Mbp>/Gm10800<em1(IMPC)Mbp>
- Mgst2: Mgst2<em1(IMPC)Mbp>/Mgst2<em1(IMPC)Mbp>
- Mib2 (mindbomb E3 ubiquitin protein ligase 2): Mib2<tm1a(EUCOMM)Wtsi>/Mib2<tm1a(EUCOMM)Wtsi>
- Mitf: Mitf<Mi-H>/Mitf<Mi-H> PMID:11929848; Mitf<Mi-ws>/Mitf<Mi-ws>
- Mks1: Mks1<tm1a(EUCOMM)Wtsi>/Mks1<tm1a(EUCOMM)Wtsi> PMID:23870131
- Mmachc: Mmachc<tm1.1(NCOM)Mfgc>/Mmachc<tm1.1(NCOM)Mfgc>
- Mmp16: Mmp16<tm1b(EUCOMM)Wtsi>/Mmp16<tm1b(EUCOMM)Wtsi>
- Morc4: Morc4<em1(IMPC)Mbp>/Y
- Mpp1: Mpp1<em1(IMPC)Ccpcz>/Mpp1<em1(IMPC)Ccpcz>
- Ms4a4a: Ms4a4a<em1(IMPC)Mbp>/Ms4a4a<em1(IMPC)Mbp>
- Msx1: Msx1<tm2.1(cre/ERT2)Bero>/Msx1<tm1Bero> PMID:23090744
- Msx2: Msx2<tm1Rilm>/Msx2<tm1Rilm> PMID:22503753
- Mthfd2: Mthfd2<tm1b(EUCOMM)Wtsi>/Mthfd2<tm1b(EUCOMM)Wtsi>
- Mut1152: Mut1152/Mut1152<+>
- Mycbp2: Mycbp2<em1(IMPC)Mbp>/Mycbp2<+>
- Myct1: Myct1<em1(IMPC)Mbp>/Myct1<em1(IMPC)Mbp>
- Myo10: Myo10<m1J>/Myo10<m1J>
- Naa10: Naa10<em1(IMPC)Mbp>/Naa10<em1(IMPC)Mbp>
- Naaladl2: Naaladl2<em1(IMPC)Tcp>/Naaladl2<em1(IMPC)Tcp>
- Nans: Nans<em1(IMPC)Tcp>/Nans<+>
- Nat2: Nat2<tm1Esim>/Nat2<tm1Esim> PMID:17487534; Nat2<tm1Esim>/Nat2<+> PMID:17487534
- Nav3: Nav3<em1(IMPC)Mbp>/Nav3<em1(IMPC)Mbp>
- Ncf1 (neutrophil cytosolic factor 1): Ncf1<em1(IMPC)Mbp>/Ncf1<em1(IMPC)Mbp>
- Nck1: Nck1<tm1b(EUCOMM)Wtsi>/Nck1<tm1b(EUCOMM)Wtsi>
- Ndrg3: Ndrg3<em1(IMPC)Mbp>/Ndrg3<+>
- Ndst1: Ndst1<tm1.1Grob>/Ndst1<tm1.1Grob> PMID:18077586
- Negr1: Negr1<tm1b(KOMP)Wtsi>/Negr1<tm1b(KOMP)Wtsi>
- Nemp1: Nemp1<em1(IMPC)Mbp>/Nemp1<em1(IMPC)Mbp>
- Neurl4 (neuralized E3 ubiquitin protein ligase 4): Neurl4<em1(IMPC)Mbp>/Neurl4<em1(IMPC)Mbp>
- Nhsl2: Nhsl2<em1(IMPC)Tcp>/Nhsl2<em1(IMPC)Tcp>
- Niban3: Niban3<em1(IMPC)Mbp>/Niban3<em1(IMPC)Mbp>
- Nifk: Nifk<em1(IMPC)Mbp>/Nifk<+>
- Nipbl: Nipbl<Gt(RRS564)Byg>/Nipbl<+> PMID:19763162
- Nkiras1: Nkiras1<em1(IMPC)Ccpcz>/Nkiras1<em1(IMPC)Ccpcz>
- Nlrp1a: Nlrp1a<em1(IMPC)Mbp>/Nlrp1a<em1(IMPC)Mbp>
- Notch2: Notch2<tm1Grid>/Notch2<tm1Grid> PMID:11171333
- Nr1d1: Nr1d1<tm1(KOMP)Vlcg>/Nr1d1<tm1(KOMP)Vlcg>
- Nrtn: Nrtn<tm1Jmi>/Nrtn<tm1Jmi> PMID:10069332
- Nt5c3: Nt5c3<em1(IMPC)Tcp>/Nt5c3<em1(IMPC)Tcp>
- Nt5e: Nt5e<em1(IMPC)Mbp>/Nt5e<em1(IMPC)Mbp>
- Nucb1: Nucb1<em1(IMPC)Mbp>/Nucb1<em1(IMPC)Mbp>
- Nucks1: Nucks1<tm1b(EUCOMM)Hmgu>/Nucks1<tm1b(EUCOMM)Hmgu>
- Oas1c: Oas1c<em1(IMPC)Ccpcz>/Oas1c<em1(IMPC)Ccpcz>
- oe: oe/oe
- Opn3: Opn3<em1(IMPC)Mbp>/Opn3<em1(IMPC)Mbp>
- Oprl1: Oprl1<em1(IMPC)Mbp>/Oprl1<em1(IMPC)Mbp>
- Or1e21: Or1e21<em1(IMPC)Mbp>/Or1e21<em1(IMPC)Mbp>
- Or1e32: Or1e32<em1(IMPC)Mbp>/Or1e32<em1(IMPC)Mbp>
- Or8h8: Or8h8<em1(IMPC)Mbp>/Or8h8<em1(IMPC)Mbp>
- Osbpl8: Osbpl8<em1(IMPC)Tcp>/Osbpl8<em1(IMPC)Tcp>
- Otx1: Otx1<tm2(otd)Asim>/Otx1<tm2(otd)Asim> PMID:9521907
- Otx2: Otx2<tm1Sia>/Otx2<+> PMID:9895322; Otx2<tm2(Otx1)Sia>/Otx2<+> PMID:9895322
- P4htm: P4htm<tm1Jomy>/P4htm<tm1Jomy> PMID:22955912
- Pabpc5: Pabpc5<em1(IMPC)Mbp>/Pabpc5<em1(IMPC)Mbp>
- Pald1: Pald1<em1(IMPC)Kmpc>/Pald1<em1(IMPC)Kmpc>
- Parp1: Parp1<em1(IMPC)Ccpcz>/Parp1<em1(IMPC)Ccpcz>
- Pax2: Pax2<Opdc>/Pax2<+> PMID:11929848
- Pax6: Pax6<Leca1>/Pax6<Leca1> PMID:11929848; Pax6<Leca2>/Pax6<Leca2> PMID:11929848; Pax6<Leca3>/Pax6<Leca3> PMID:11929848; 4 more
- Pcdhb10: Pcdhb10<em1(IMPC)Tcp>/Pcdhb10<em1(IMPC)Tcp>
- Pcid2: Pcid2<em1(IMPC)Ccpcz>/Pcid2<+>
- Pcnt (pericentrin (kendrin)): Pcnt<Gt(RRU388)Byg>/Pcnt<Gt(RRU388)Byg> PMID:25220058; Pcnt<em1(IMPC)Mbp>/Pcnt<+>
- Pdcd6ip: Pdcd6ip<em1(IMPC)Mbp>/Pdcd6ip<em1(IMPC)Mbp>
- Pde11a: Pde11a<em1(IMPC)Mbp>/Pde11a<em1(IMPC)Mbp>
- Pde6a: Pde6a<em1(IMPC)Mbp>/Pde6a<em1(IMPC)Mbp>
- Pdgfb: Pdgfb<tm3.1Cbet>/Pdgfb<tm3.1Cbet> PMID:12897053
- Pdgfrb: Pdgfrb<tm1Sor>/Pdgfrb<tm5Sor> PMID:11239463; Pdgfrb<tm1Sor>/Pdgfrb<tm8Sor> PMID:14624252; Pdgfrb<tm1Sor>/Pdgfrb<tm9Sor> PMID:14624252
- Pdik1l (PDLIM1 interacting kinase 1 like): Pdik1l<em1(IMPC)Mbp>/Pdik1l<em1(IMPC)Mbp>
- Pex3: Pex3<tm1a(EUCOMM)Wtsi>/Pex3<tm1a(EUCOMM)Wtsi>
- Pfas: Pfas<Sofa>/Pfas<+> PMID:26234751; Pfas<Sofa-2J>/Pfas<+> PMID:26234751; Pfas<Sofa-3J>/Pfas<+> PMID:26234751; 2 more
- Pgap1: Pgap1<oto>/Pgap1<oto> PMID:10529425; Pgap1<m1Nisw>/Pgap1<m1Nisw> PMID:23213481
- Phactr1: Phactr1<em1(IMPC)Mbp>/Phactr1<em1(IMPC)Mbp>
- Phgdh: Phgdh<tm1b(KOMP)Wtsi>/Phgdh<tm1b(KOMP)Wtsi>
- Phox2b: Phox2b<Dilp1>/Phox2b<+> PMID:11929848
- Pign: Pign<m1Nisw>/Pign<m1Nisw> PMID:23213481; Pign<em1(IMPC)Mbp>/Pign<+>
- Pitx2: Pitx2<tm2.1Jfm>/Pitx2<tm2.1Jfm> PMID:11493526
- Pitx3: Pitx3<tm1.1Jdr>/Pitx3<tm1.1Jdr> PMID:17540357
- Pja1 (praja ring finger ubiquitin ligase 1): Pja1<em1(IMPC)Mbp>/Pja1<em1(IMPC)Mbp>; Pja1<em1(IMPC)Mbp>/Y
- Pknox1: Pknox1<Gt(OST71835)Lex>/Pknox1<Gt(OST71835)Lex> PMID:16847320
- Pla2g2f: Pla2g2f<em1(IMPC)Ccpcz>/Pla2g2f<em1(IMPC)Ccpcz>
- Plcb1: Plcb1<em1(IMPC)Mbp>/Plcb1<+>
- Plekha1: Plekha1<tm1b(EUCOMM)Hmgu>/Plekha1<tm1b(EUCOMM)Hmgu>
- Plod3 (procollagen-lysine, 2-oxoglutarate 5-dioxygenase 3): Plod3<ugli>/Plod3<ugli> PMID:29208648
- Plppr5: Plppr5<em1(IMPC)Ccpcz>/Plppr5<em1(IMPC)Ccpcz>
- Pmm2: Pmm2<tm1.1Jins>/Pmm2<tm2.1Jins> PMID:27053713
- Pnkp: Pnkp<em1(IMPC)Mbp>/Pnkp<+>
- Pnma8b (PNMA family member 8B): Pnma8b<em1(IMPC)Tcp>/Pnma8b<em1(IMPC)Tcp>
- Pole2 (polymerase (DNA directed), epsilon 2 (p59 subunit)): Pole2<em1(IMPC)Mbp>/Pole2<+>
- Por: Por<tm1Cbk>/Por<tm1Cbk> PMID:11742006
- Ppia: Ppia<em1(IMPC)Mbp>/Ppia<em1(IMPC)Mbp>
- Pramel12: Pramel12<em1(IMPC)Mbp>/Pramel12<em1(IMPC)Mbp>
- Prcp: Prcp<em1(IMPC)Mbp>/Prcp<em1(IMPC)Mbp>
- Prdm15: Prdm15<tm1a(EUCOMM)Wtsi>/Prdm15<tm1a(EUCOMM)Wtsi> PMID:31950080
- Prpf39: Prpf39<em1(IMPC)Tcp>/Prpf39<+>
- Prrc2b: Prrc2b<tm1a(EUCOMM)Wtsi>/Prrc2b<tm1a(EUCOMM)Wtsi>
- Prss12 (serine protease 12 neurotrypsin (motopsin)): Prss12<em1(IMPC)Ccpcz>/Prss12<em1(IMPC)Ccpcz>
- Prss48: Prss48<em1(IMPC)Ccpcz>/Prss48<em1(IMPC)Ccpcz>
- Psap: Psap<tm1Suz>/Psap<tm1Suz> PMID:9678511
- Psd: Psd<em1(IMPC)Mbp>/Psd<em1(IMPC)Mbp>
- Psph: Psph<tm1.1(KOMP)Vlcg>/Psph<tm1.1(KOMP)Vlcg>
- Ptchd3: Ptchd3<em1(IMPC)Mbp>/Ptchd3<em1(IMPC)Mbp>
- Ptp4a3: Ptp4a3<em1(IMPC)Mbp>/Ptp4a3<em1(IMPC)Mbp>
- Ptprz1: Ptprz1<em1(IMPC)Ccpcz>/Ptprz1<em1(IMPC)Ccpcz>
- Pvrig: Pvrig<em1(IMPC)Mbp>/Pvrig<em1(IMPC)Mbp>
- Pygo2: Pygo2<tm1b(EUCOMM)Wtsi>/Pygo2<tm1b(EUCOMM)Wtsi>
- Qars1: Qars1<em1(IMPC)Mbp>/Qars1<+>
- Rab11fip2: Rab11fip2<em1(IMPC)Mbp>/Rab11fip2<em1(IMPC)Mbp>
- Rab23: Rab23<opb2>/Rab23<opb2> PMID:9636176
- Rac1: Rac1<em1(IMPC)Mbp>/Rac1<+>
- Rad23b: Rad23b<tm1Gvh>/Rad23b<tm1Gvh> PMID:11809813
- Rag1: Rag1<tm1Mom>/Rag1<tm1Mom> PMID:18354038
- Rasgrp3: Rasgrp3<em1(IMPC)Wtsi>/Rasgrp3<em1(IMPC)Wtsi>
- Rax: Rax<ey1>/Rax<+> PMID:13469955
- Rbbp4: Rbbp4<em1(IMPC)Mbp>/Rbbp4<+>
- Rbm10: Rbm10<em1(IMPC)Mbp>/Y; Rbm10<em1(IMPC)Mbp>/Rbm10<+>
- Rbm22: Rbm22<em1(IMPC)Mbp>/Rbm22<+>
- Rdh10: Rdh10<m366Asp>/Rdh10<m366Asp> PMID:19879845
- Resf1 (retroelement silencing factor 1): Resf1<em1(IMPC)Mbp>/Resf1<em1(IMPC)Mbp>
- Riok3: Riok3<em1(IMPC)Mbp>/Riok3<em1(IMPC)Mbp>
- Rky: Rky/?
- Rnf10: Rnf10<em1(IMPC)Mbp>/Rnf10<em1(IMPC)Mbp>
- Rnf168: Rnf168<tm2b(EUCOMM)Hmgu>/Rnf168<tm2b(EUCOMM)Hmgu>
- Rpl12: Rpl12<em1(IMPC)Mbp>/Rpl12<+>
- Rtl5 (retrotransposon Gag like 5): Rtl5<em1(IMPC)Mbp>/Y
- Rundc1: Rundc1<tm1b(EUCOMM)Wtsi>/Rundc1<tm1b(EUCOMM)Wtsi>
- Rxra: Rxra<tm3Ipc>/Rxra<tm3Ipc> PMID:11493527; Rxra<tm2Ipc>/Rxra<tm2Ipc> PMID:7923367
- S100a1: S100a1<em1(IMPC)Mbp>/S100a1<em1(IMPC)Mbp>
- Sack1d: Fam83d<em1(IMPC)Ccpcz>/Fam83d<em1(IMPC)Ccpcz>
- Scin: Scin<em1(IMPC)Mbp>/Scin<em1(IMPC)Mbp>
- Sclt1: Sclt1<em1(IMPC)Tcp>/Sclt1<+>
- Scrib: Scrib<tm1b(NCOM)Mfgc>/Scrib<tm1b(NCOM)Mfgc>
- Sec24b: Sec24b<em1(IMPC)Tcp>/Sec24b<+>
- Sema4a: Sema4a<Gt(OST393408)Lex>/Sema4a<Gt(OST393408)Lex> PMID:15277503
- Serpinb9: Serpinb9<em1(IMPC)Ccpcz>/Serpinb9<em1(IMPC)Ccpcz>
- Serpinc1: Serpinc1<tm1Dwr>/Serpinc1<tm1Dwr> PMID:14592998
- Sh3yl1: Sh3yl1<em1(IMPC)Mbp>/Sh3yl1<em1(IMPC)Mbp>
- Shh: Shh<tm3(cre)Chg>/Shh<tm3(cre)Chg> PMID:20400693
- Shisal1: Shisal1<em1(IMPC)Ccpcz>/Shisal1<em1(IMPC)Ccpcz>
- Shroom2: Shroom2<em1(IMPC)Mbp>/Shroom2<em1(IMPC)Mbp>
- Sirt1: Sirt1<tm1Fwa>/Sirt1<tm1Fwa> PMID:12960381; Sirt1<tm2Fwa>/Sirt1<tm2Fwa> PMID:12960381; Sirt1<tm2.1Fwa>/Sirt1<tm2.1Fwa> PMID:12960381
- Sirt6: Sirt6<tm2.1Cxd>/Sirt6<tm2.1Cxd> PMID:20847051; Sirt6<tm2.2Cxd>/Sirt6<tm2.2Cxd> PMID:20847051
- Slc17a8: Slc17a8<em1(IMPC)Mbp>/Slc17a8<em1(IMPC)Mbp>
- Slc17a9: Slc17a9<tm1.1(KOMP)Vlcg>/Slc17a9<tm1.1(KOMP)Vlcg>
- Slc22a3: Slc22a3<em1(IMPC)Mbp>/Slc22a3<em1(IMPC)Mbp>
- Slc29a1: Slc29a1<tm2b(NCOM)Mfgc>/Slc29a1<tm2b(NCOM)Mfgc>
- Slc38a10: Slc38a10<tm2a(EUCOMM)Wtsi>/Slc38a10<tm2a(EUCOMM)Wtsi>
- Slc38a7: Slc38a7<em1(IMPC)Ccpcz>/Slc38a7<em1(IMPC)Ccpcz>
- Slc4a8: Slc4a8<em1(IMPC)Mbp>/Slc4a8<em1(IMPC)Mbp>
- Slc5a7: Slc5a7<tm1a(KOMP)Wtsi>/Slc5a7<tm1a(KOMP)Wtsi>
- Slc9a1: Slc9a1<em1(IMPC)Mbp>/Slc9a1<+>
- Slc9a8: Slc9a8<tm1a(KOMP)Wtsi>/Slc9a8<tm1a(KOMP)Wtsi>
- Slco1b2: Slco1b2<em1(IMPC)Mbp>/Slco1b2<em1(IMPC)Mbp>
- Slx4: Slx4<tm1a(EUCOMM)Wtsi>/Slx4<tm1a(EUCOMM)Wtsi> PMID:21240276; Slx4<tm1a(EUCOMM)Wtsi>/Slx4<tm1a(EUCOMM)Wtsi>
- Smad2: Smad2<tm1Cxd>/Smad2<+> PMID:11984875
- Smpd4: Smpd4<tm2b(KOMP)Wtsi>/Smpd4<tm2b(KOMP)Wtsi>
- Snx10: Snx10<em1(IMPC)Mbp>/Snx10<em1(IMPC)Mbp>
- Sord (sorbitol dehydrogenase): Sord<em1(IMPC)Ccpcz>/Sord<em1(IMPC)Ccpcz>
- Sox14: Sox14<em1(IMPC)Ccpcz>/Sox14<+>; Sox14<em1(IMPC)Ccpcz>/Sox14<em1(IMPC)Ccpcz>
- Sparc: Sparc<tm1a(EUCOMM)Wtsi>/Sparc<tm1a(EUCOMM)Wtsi>
- Spata46: Spata46<em1(IMPC)Mbp>/Spata46<em1(IMPC)Mbp>
- Spns2: Spns2<tm1a(KOMP)Wtsi>/Spns2<tm1a(KOMP)Wtsi>
- Spred1: Spred1<em1(IMPC)Ccpcz>/Spred1<em1(IMPC)Ccpcz>
- Sptan1: Sptan1<em1(IMPC)Mbp>/Sptan1<+>
- Srr: Srr<em1(IMPC)Mbp>/Srr<em1(IMPC)Mbp>
- Ssbp2: Ssbp2<tm1b(KOMP)Wtsi>/Ssbp2<tm1b(KOMP)Wtsi>
- Sspo: Sspo<em8(IMPC)Tcp>/Sspo<em8(IMPC)Tcp>
- Sstr2: Sstr2<em1(IMPC)Mbp>/Sstr2<em1(IMPC)Mbp>
- Ssu2: Ssu2<em1(IMPC)Ccpcz>/Ssu2<em1(IMPC)Ccpcz>
- St14: St14<tm1.1(KOMP)Vlcg>/St14<tm1.1(KOMP)Vlcg>
- Stim1 (stromal interaction molecule 1): Stim1<em1(IMPC)Mbp>/Stim1<+>
- Stk35: Stk35<tm1Kll>/Stk35<tm1Kll> PMID:29970477
- Stoml1: Stoml1<em1(IMPC)Tcp>/Stoml1<em1(IMPC)Tcp>
- Suclg2: Suclg2<em1(IMPC)Mbp>/Suclg2<em1(IMPC)Mbp>
- Sufu: Sufu<tm1b(KOMP)Wtsi>/Sufu<tm1b(KOMP)Wtsi>
- Sun5: Sun5<em1(IMPC)Mbp>/Sun5<em1(IMPC)Mbp>
- Taar8c: Taar8c<em1(IMPC)Mbp>/Taar8c<em1(IMPC)Mbp>
- Tacstd2: Tacstd2<em1(IMPC)Mbp>/Tacstd2<em1(IMPC)Mbp>
- Taf15: Taf15<em1(IMPC)Mbp>/Taf15<em1(IMPC)Mbp>
- Tafa3: Tafa3<em1(IMPC)Mbp>/Tafa3<em1(IMPC)Mbp>
- Tango6: Tango6<tm1b(EUCOMM)Hmgu>/Tango6<+>
- Tbx1: Tbx1<em1(IMPC)Mbp>/Tbx1<+>
- Tbx3: Tbx3<em1(IMPC)Mbp>/Tbx3<+>
- Tcaf2: Tcaf2<em1(IMPC)Ccpcz>/Tcaf2<em1(IMPC)Ccpcz>
- Tceal1: Tceal1<em1(IMPC)Tcp>/Tceal1<em1(IMPC)Tcp>
- Tcf21 (transcription factor 21): Tcf21<em1(IMPC)Mbp>/Tcf21<+>
- Tcof1: Tcof1<tm1Mjd>/Tcof1<+> PMID:15042714
- Tctn1: Tctn1<em1(IMPC)Mbp>/Tctn1<+>
- Tgds: Tgds<em1(IMPC)Mbp>/Tgds<+>
- Tgfa: Tgfa<tm1Unc>/Tgfa<tm1Unc> PMID:8477445; Tgfa<wa1-5J>/Tgfa<wa1-5J>
- Thop1: Thop1<em1(IMPC)Mbp>/Thop1<em1(IMPC)Mbp>
- Tle4: Tle4<em1(IMPC)Mbp>/Tle4<em1(IMPC)Mbp>
- Tmc7: Tmc7<em1(IMPC)Mbp>/Tmc7<em1(IMPC)Mbp>
- Tmem160: Tmem160<em1(IMPC)Tcp>/Tmem160<em1(IMPC)Tcp>
- Tmem17: Tmem17<em1(IMPC)Kmpc>/Tmem17<em1(IMPC)Kmpc>
- Tmem8b: Tmem8b<em1(IMPC)Tcp>/Tmem8b<em1(IMPC)Tcp>
- Tmprss12: Tmprss12<em1(IMPC)Mbp>/Tmprss12<em1(IMPC)Mbp>
- Tnfaip8l1: Tnfaip8l1<em1(IMPC)Mbp>/Tnfaip8l1<em1(IMPC)Mbp>
- Tnfrsf11b: Tnfrsf11b<em1(IMPC)Mbp>/Tnfrsf11b<em1(IMPC)Mbp>
- Tnfrsf18: Tnfrsf18<tm1.1(KOMP)Vlcg>/Tnfrsf18<tm1.1(KOMP)Vlcg>
- Top2b: Top2b<em1(IMPC)Mbp>/Top2b<+>
- Tph2: Tph2<em1(IMPC)Mbp>/Tph2<+>
- Tprg1: Tprg1<em1(IMPC)Mbp>/Tprg1<em1(IMPC)Mbp>
- Trak2: Trak2<em1(IMPC)Mbp>/Trak2<em1(IMPC)Mbp>
- Trap1: Trap1<em1(IMPC)Mbp>/Trap1<em1(IMPC)Mbp>
- Trp53inp2: Trp53inp2<em1(IMPC)Mbp>/Trp53inp2<em1(IMPC)Mbp>
- Trp63: Trp63<tm3Aam>/Trp63<+> PMID:23775923
- Tsnax: Tsnax<em1(IMPC)Mbp>/Tsnax<em1(IMPC)Mbp>
- Tspan32: Tspan32<em1(IMPC)Mbp>/Tspan32<em1(IMPC)Mbp>
- Twist2: Twist2<tm1(cre)Dor>/Twist2<tm1(cre)Dor> PMID:20691403
- Tyro3: Tyro3<em1(IMPC)Ccpcz>/Tyro3<em1(IMPC)Ccpcz>
- Ubox5: Ubox5<tm1b(EUCOMM)Hmgu>/Ubox5<tm1b(EUCOMM)Hmgu>
- Unc5cl: Unc5cl<em1(IMPC)Mbp>/Unc5cl<em1(IMPC)Mbp>
- Upf3a: Upf3a<em1(IMPC)Mbp>/Upf3a<em1(IMPC)Mbp>
- Vcan: Vcan<em2(IMPC)Mbp>/Vcan<+>
- Vps13b: Vps13b<em1(IMPC)Tcp>/Vps13b<em1(IMPC)Tcp>
- Vrk3: Vrk3<em1(IMPC)Mbp>/Vrk3<em1(IMPC)Mbp>
- Vsx2: Vsx2<tm1.1Eml>/Vsx2<tm1.1Eml> PMID:23028343
- Vwa2: Vwa2<em1(IMPC)Mbp>/Vwa2<em1(IMPC)Mbp>
- Vwc2l: Vwc2l<em1(IMPC)Mbp>/Vwc2l<em1(IMPC)Mbp>
- Washc3: Washc3<tm1.1(KOMP)Vlcg>/Washc3<+>
- Wbp1: Wbp1<em1(IMPC)Tcp>/Wbp1<em1(IMPC)Tcp>
- Wdr11: Wdr11<em1(IMPC)Mbp>/Wdr11<em1(IMPC)Mbp>
- Wfdc1: Wfdc1<tm1.1(KOMP)Vlcg>/Wfdc1<tm1.1(KOMP)Vlcg>
- Xpo5 (exportin 5): Xpo5<em1(IMPC)Mbp>/Xpo5<+>
- Yipf6: Yipf6<em1(IMPC)Mbp>/Yipf6<em1(IMPC)Mbp>
- Ypel2: Ypel2<em1(IMPC)Tcp>/Ypel2<em1(IMPC)Tcp>
- Yy2: Yy2<em1(IMPC)Mbp>/Yy2<em1(IMPC)Mbp>
- Zbed3: Zbed3<em1(IMPC)Mbp>/Zbed3<em1(IMPC)Mbp>
- Zbtb48: Zbtb48<em1(IMPC)Mbp>/Zbtb48<em1(IMPC)Mbp>
- Zc2hc1a: Zc2hc1a<em1(IMPC)Ccpcz>/Zc2hc1a<em1(IMPC)Ccpcz>
- Zc2hc1c: Zc2hc1c<em1(IMPC)Ccpcz>/Zc2hc1c<em1(IMPC)Ccpcz>
- Zc3h4: Zc3h4<em1(IMPC)Mbp>/Zc3h4<+>
- Zc3hav1l: Zc3hav1l<tm1b(EUCOMM)Wtsi>/Zc3hav1l<tm1b(EUCOMM)Wtsi>
- Zdhhc14: Zdhhc14<em1(IMPC)Mbp>/Zdhhc14<em1(IMPC)Mbp>
- Zkscan7: Zkscan7<em1(IMPC)Mbp>/Zkscan7<em1(IMPC)Mbp>

Phenotype: abnormal eye morphology
any structural anomaly of the spheroid organ and optic nerve that serves to detect light
Identifier: MP:0002092
Synonyms: abnormal eyes morphology; abnormal ocular orb morphology
Parent terms: is a vision/eye phenotype
Child terms with annotated genes: abnormal eye development (499); anophthalmia (264); abnormal eye distance/ position (93); abnormal eye pigmentation (194); abnormal eyelid morphology (259); abnormal eye size (440); abnormal sclera morphology (11); abnormal eye muscle morphology (48); abnormal anterior eye segment morphology (1150); abnormal posterior eye segment morphology (1571); abnormal uvea morphology (263); calcified intraocular region (3); ocular rupture (1); eye opacity (10); abnormal orbit morphology (21); increased eye tumor incidence (1); eye lesions (2); abnormal ocular surface morphology (69); abnormal eye vasculature morphology (423)
